# negative regulation of glycogen (starch) synthase activity (GO:2000466)

Organism: Danio rerio
Source: FishEnrichr library GO Biological Process GeneRIF Predicted zscore
Set type: genes predicted for the term from their co-expression with genes already linked to it

Genes (64):
appa, appb, arnt2, asic1a, atp6v1b2b, cdk5r1b, celf2, clstn1, cntn1b, cntn2, dmxl2, dner, elavl4, eml1, ewsr1a, fat3a, fez1, fscn1a, galr2b, gpr151, igf2bp1, il7r, irx3b, islr2, kidins220b,
kif1b, kif5aa, ldb2a, lhx9, lurap1, mapk8ip3, maptb, mib1, msi2b, mycbp2, ndrg4, nrxn2a, nsfa, ntrk3a, pax3b, pcdh15a, pcdh19, plxna3, rac3b, scn8aa, sim1a, slit1a, slit2, snap25a, spred2b,
sptan1, stmn4, synj1, tardbp, tbx16l, tcf7l2, tgfbi, top2b, wnt3a, zic2a, zic3, zic4, zmiz2, znf219
